Phenotype: determination of heart left/right asymmetry
Species: Danio rerio
Database: ZFIN single-gene phenotypes, by affected structure or process
Description: Determination of the asymmetric location of the heart with respect to the left and right halves of the organism.
Identifier: GO:0061371
Synonyms: determination of cardiac left/right asymmetry
Parent terms: is a determination of left/right symmetry; part of heart development
Child terms with annotated genes: heart looping (342); heart jogging (58)
Aspect: biological process

Genes whose perturbation gives this phenotype (136):
- tekt3 (tektin 3): (disrupted) s843Tg + MO1-tekt3 ZDB-PUB-161203-11
- cftr (CF transmembrane conductance regulator): (decreased process quality) cftr<pd1049/pd1049> ZDB-PUB-130403-23
- numb (NUMB endocytic adaptor protein): (disrupted) twu34Tg + MO5-numb ZDB-PUB-180531-6
- rfx2 (regulatory factor X, 2 (influences HLA class II expression)): (decreased process quality) WT + MO2-rfx2 ZDB-PUB-120112-1
- gle1 (GLE1 RNA export mediator): (disrupted) vu504Tg + MO1-gle1 + MO2-gle1 ZDB-PUB-161231-4
- itgb1b (integrin subunit beta 1b): (disrupted) WT + MO3-itgb1b ZDB-PUB-100929-2
- apln (apelin): (process quality) twu34Tg + MO1-apln ZDB-PUB-190622-4
- rab35b (RAB35, member RAS oncogene family b): (disrupted) WT + MO1-rab35b ZDB-PUB-190822-7
- slc12a8 (solute carrier family 12 member 8): (disrupted) s843Tg + MO1-slc12a8 ZDB-PUB-161203-11
- wwtr1 (WW domain containing transcription regulator 1): (disrupted) AB/TU + MO1-wwtr1 ZDB-PUB-190913-12; (disrupted) wwtr1<va4/va4> ZDB-PUB-190913-12; (disrupted) AB/TU + MO3-wwtr1 ZDB-PUB-190913-12
- atp1a2a (ATPase Na+/K+ transporting subunit alpha 2a): (disrupted) TU + MO1-atp1a2a ZDB-PUB-121102-40
- slc22a2 (solute carrier family 22 member 2): (disrupted) s843Tg + MO1-slc22a2 ZDB-PUB-190511-6
- cnga2a (cyclic nucleotide gated channel subunit alpha 2a): (disrupted) s843Tg + MO1-cnga2a ZDB-PUB-161203-11
- foxc1b (forkhead box C1b): (disrupted) foxc1b<ua1018/ua1018> (AB) ZDB-PUB-210204-1
- dnmt3ba (DNA methyltransferase 3 beta, duplicate a): (disrupted) dnmt3ba<mk26/mk26> ZDB-PUB-190913-12
- tekt1 (tektin 1): (decreased process quality) WT + MO1-tekt1 ZDB-PUB-171110-3
- vgll4l (vestigial like 4 like): (disrupted) AB/TU + MO3-vgll4l ZDB-PUB-190913-12; (disrupted) vgll4l<va1/va1> ZDB-PUB-190913-12; (disrupted) AB/TU + MO4-vgll4l ZDB-PUB-190913-12
- myo1g (myosin IG): (decreased process quality) myo1g<sa17276/sa17276> ZDB-PUB-180518-3
- dnmt1 (DNA methyltransferase 1): (process quality) twu34Tg + MO4-dnmt1 ZDB-PUB-170909-7; (disrupted) twu34Tg + MO4-dnmt1 ZDB-PUB-170909-7
- zic3 (zic family member 3 heterotaxy 1 (odd-paired homolog, Drosophila)): (disrupted) zf2036Tg + MO4-zic3 ZDB-PUB-180820-13; (disrupted) TU + MO4-zic3 ZDB-PUB-180820-13
- tctn2 (tectonic family member 2): (disrupted) twu34Tg + MO1-tctn2 ZDB-PUB-180531-6
- dnmt3bb.1 (DNA methyltransferase 3 beta, tandem duplicate b.1): (disrupted) AB/TU + MO1-dnmt3bb.1 + MO2-dnmt3bb.1 ZDB-PUB-190913-12; (process quality) dnmt3bb.1<ioz103/ioz103> ZDB-PUB-170909-7; (disrupted) dnmt3bb.1<mk24/mk24> ZDB-PUB-190913-12; 1 more
- itgav (integrin subunit alpha V): (disrupted) WT + MO1-itgav ZDB-PUB-100929-2
- meis2b (Meis homeobox 2b): (disrupted) zf13Tg + MO2-meis2b ZDB-PUB-120928-16
- znf703 (zinc finger protein 703): (disrupted) WT + MO1-znf703 ZDB-PUB-150904-15
- golgb1 (golgin B1): (decreased process quality) twu34Tg + MO1-golgb1 ZDB-PUB-170527-6; (decreased process quality) twu34Tg + MO2-golgb1 ZDB-PUB-170527-6
- dzip1 (DAZ interacting zinc finger protein 1): (disrupted) AB + MO1-dzip1 + MO2-dzip1 ZDB-PUB-091101-9; (disrupted) dzip1<tm79a/tm79a> ZDB-PUB-091101-9
- spaw (southpaw): (process quality) spaw<t30973/t30973> ZDB-PUB-131218-17; (process quality) spaw<t30973/t30973>; twu34Tg ZDB-PUB-131218-17; (decreased process quality) twu34Tg + MO1-spaw ZDB-PUB-130405-5; 3 more
- ak5 (adenylate kinase 5): (disrupted) s843Tg + MO1-ak5 ZDB-PUB-161203-11
- gdf3 (growth differentiation factor 3): (decreased process quality) WT + MO3-gdf3 ZDB-PUB-130710-51
- rnf31 (ring finger protein 31): (disrupted) AB + MO1-rnf31 ZDB-PUB-211224-1; (disrupted) AB + MO2-rnf31 ZDB-PUB-211224-1
- cc2d1a (coiled-coil and C2 domain containing 1A): (disrupted) WT + TALEN1-cc2d1a ZDB-PUB-201120-142; (disrupted) cc2d1a<phk1/+> ZDB-PUB-201120-142
- tram1 (translocation associated membrane protein 1): (disrupted) s843Tg + MO1-tram1 ZDB-PUB-190511-6
- cep20 (centrosomal protein 20): (disrupted) AB + MO1-cep20 ZDB-PUB-181127-82
- wdr18 (WD repeat domain 18): (disrupted) AB + MO1-wdr18 ZDB-PUB-110901-31; (disrupted) AB + MO2-wdr18 ZDB-PUB-110901-31
- vangl2 (VANGL planar cell polarity protein 2): (decreased occurrence) vangl2<tc240/tc240> ZDB-PUB-181127-43; (occurrence) vangl2<tc240/tc240> ZDB-PUB-181127-43
- llgl2 (LLGL scribble cell polarity complex component 2): (decreased process quality) AB/TU + MO1-llgl2 ZDB-PUB-130403-12
- yap1 (Yes1 associated transcriptional regulator): (disrupted) yap1<va3/va3> ZDB-PUB-190913-12; (disrupted) AB/TU + MO2-yap1 ZDB-PUB-190913-12; (disrupted) AB/TU + MO1-yap1 ZDB-PUB-190913-12
- ccsapb (centriole, cilia and spindle associated protein b): (disrupted) AB + MO1-ccsapb + MO4-tp53 ZDB-PUB-120412-14
- kmt2d (lysine methyltransferase 2D): (process quality) f1Tg + CRISPR13-kmt2d ZDB-PUB-200802-10
- cfap20 (cilia and flagella associated protein 20): (decreased process quality) AB + MO1-cfap20 ZDB-PUB-221105-1; (decreased process quality) cfap20<ua5025/ua5025> (AB) ZDB-PUB-221105-1
- itpr1b (inositol 1,4,5-trisphosphate receptor, type 1b): (disrupted) AB/TL + MO1-itpr1b ZDB-PUB-200830-4; (disrupted) AB/TL + MO2-itpr1b ZDB-PUB-200830-4
- dnah6 (dynein, axonemal, heavy chain 6): (disrupted) WT + MO2-dnah6 ZDB-PUB-160227-1; (disrupted) WT + MO1-dnah6 ZDB-PUB-160227-1
- foxc1a (forkhead box C1a): (disrupted) foxc1a<ua1017/ua1017> (AB) ZDB-PUB-210204-1
- pax2a (paired box 2a): (disrupted) s843Tg + MO1-pax2a ZDB-PUB-161203-11
- mespab (mesoderm posterior ab): (decreased efficacy) WT + MO1-mespab ZDB-PUB-160825-9
- ttc39c (tetratricopeptide repeat domain 39C): (disrupted) WT + MO1-ttc39c ZDB-PUB-150411-2
- galnt11 (UDP-N-acetyl-alpha-D-galactosamine:polypeptide N-acetylgalactosaminyltransferase 11 (GalNAc-T11)): (disrupted) twu34Tg + MO2-galnt11 ZDB-PUB-180531-6
- pacrg (PARK2 co-regulated): (disrupted) twu34Tg + MO1-pacrg ZDB-PUB-180531-6
- iqce (IQ motif containing E): (disrupted) ka14Tg + MO1-iqce ZDB-PUB-190925-14
- tubb4bb (tubulin, beta 4B class IVbb): (disrupted) s843Tg + MO1-tubb4b ZDB-PUB-161203-11
- setdb2 (SET domain bifurcated histone lysine methyltransferase 2): (disrupted) WT + MO2-setdb2 ZDB-PUB-110128-11; (disrupted) WT + MO1-setdb2 ZDB-PUB-110128-11
- ippk (inositol-pentakisphosphate 2-kinase): (disrupted) WT + MO1-ippk ZDB-PUB-101101-11; (disrupted) vu504Tg + MO1-ippk ZDB-PUB-161231-4
- cfap298 (cilia and flagella associated protein 298): (decreased process quality) cfap298<tm304/tm304> ZDB-PUB-160226-23; (decreased process quality) cfap298<tj271/tj271> ZDB-PUB-160226-23
- ubxn10 (UBX domain protein 10): (disrupted) AB + MO1-ubxn10 ZDB-PUB-150923-1
- smyd4 (SET and MYND domain containing 4): (disrupted) smyd4<zf3020/zf3020>; zf2036Tg ZDB-PUB-180816-16; (disrupted) smyd4<zf3020/+>; zf2036Tg ZDB-PUB-180816-16
- fsd1 (fibronectin type III and SPRY domain containing 1): (process quality) AB + MO1-fsd1 ZDB-PUB-190131-1; (process quality) AB + MO2-fsd1 ZDB-PUB-190131-1; (process quality) AB + CRISPR1-fsd1 ZDB-PUB-190131-1
- tbxta (T-box transcription factor Ta): (decreased process quality) twu34Tg + MO3-tbxta ZDB-PUB-130405-5; (disrupted) WT + MO1-tbxta ZDB-PUB-091023-7
- mbd3a (methyl-CpG binding domain protein 3a): (disrupted) AB/TU + MO1-mbd3a ZDB-PUB-190913-12
- furina (furin, paired basic amino acid cleaving enzyme a): (process quality) furina<hu119/hu119> ZDB-PUB-150217-3
- foxj1a (forkhead box J1a): (disrupted) WT + MO2-foxj1a ZDB-PUB-150904-15
- dnah10 (dynein axonemal heavy chain 10): (disrupted) twu34Tg + MO1-dnah10 ZDB-PUB-180531-6; (disrupted) twu34Tg/twu34Tg + CRISPR1-dnah10 ZDB-PUB-180531-6
- vgll4b (vestigial-like family member 4b): (disrupted) AB/TU + MO1-vgll4b ZDB-PUB-190913-12; (disrupted) vgll4b<va2/va2> ZDB-PUB-190913-12; (disrupted) AB/TU + MO2-vgll4b ZDB-PUB-190913-12
- cenpf (centromere protein F): (disrupted) mss5Tg + MO2-cenpf ZDB-PUB-170214-231
- kif7 (kinesin family member 7): (process quality) f1Tg + CRISPR3-kif7 ZDB-PUB-200802-10
- ttc4 (tetratricopeptide repeat domain 4): (disrupted) WT + MO1-ttc4 ZDB-PUB-150411-2
- cd248b (CD248 molecule, endosialin b): (process quality) AB + MO1-cd248b ZDB-PUB-190828-7
- odad4 (outer dynein arm docking complex subunit 4): (disrupted) WT + MO1-odad4 ZDB-PUB-150411-2
- cacna1c (calcium voltage-gated channel subunit alpha1 C): (disrupted) AB + MO3-cacna1c ZDB-PUB-140513-210
- enpp2 (ectonucleotide pyrophosphatase/phosphodiesterase 2): (disrupted) AB + MO5-enpp2 ZDB-PUB-121102-39
- cntrob (centrobin, centriole duplication and spindle assembly protein): (disrupted) WT + MO1-cntrob ZDB-PUB-180223-1
- pkd2 (polycystic kidney disease 2): (decreased occurrence) pkd2<tc321/tc321> ZDB-PUB-181127-43; (decreased process quality) WT + MO3-pkd2 + MO9-pkd2 ZDB-PUB-151004-3; (disrupted) WT + MO3-pkd2 ZDB-PUB-100223-49; 1 more
- grk5l (G protein-coupled receptor kinase 5 like): (decreased process quality) WT + MO1-grk5l ZDB-PUB-130904-35
- jazf1b (JAZF zinc finger 1b): (disrupted) WT + MO1-jazf1b ZDB-PUB-100910-34
- sox17 (SRY-box transcription factor 17): (disrupted) WT + MO2-sox17 ZDB-PUB-101011-54
- tspan6 (tetraspanin 6): (decreased occurrence) tspan6<tsu10ci/tsu10ci> ZDB-PUB-190803-9
- hspb7 (heat shock protein family B (small) member 7): (disrupted) WT + MO1-hspb7 ZDB-PUB-130722-15
- tdgf1 (teratocarcinoma-derived growth factor 1): (decreased process quality) tdgf1<m134/m134> (AB) ZDB-PUB-990607-10
- dnaaf1 (dynein axonemal assembly factor 1): (decreased occurrence) dnaaf1<tm317b/tm317b> ZDB-PUB-181127-43; (occurrence) dnaaf1<tm317b/tm317b> ZDB-PUB-181127-43
- prrx1a (paired related homeobox 1a): (disrupted) WT + MO2-prrx1a ZDB-PUB-201002-141; (disrupted) in2Tg + MO2-prrx1a ZDB-PUB-170908-5; (disrupted) prrx1a<el558/el558> + MO2-prrx1a ZDB-PUB-201002-141; 2 more
- popdc1 (popeye domain cAMP effector 1): (disrupted) pd15Tg/pd15Tg + MO1-popdc1 (AB) ZDB-PUB-200828-5; (disrupted) AB + MO1-popdc1 ZDB-PUB-200828-5
- mmp21 (matrix metallopeptidase 21): (process quality) twu34Tg + MO3-mmp21 ZDB-PUB-151006-2; (process quality) AB + MO3-mmp21 ZDB-PUB-151006-2; (process quality) twu34Tg + MO1-mmp21 ZDB-PUB-151006-2; 3 more
- cep41 (centrosomal protein 41): (disrupted) twu34Tg + MO1-cep41 ZDB-PUB-120117-22
- ajuba (ajuba LIM protein): (disrupted) s883Tg + MO2-ajuba ZDB-PUB-120718-2; (disrupted) s883Tg + MO1-ajuba ZDB-PUB-120718-2
- atp2a2b (ATPase sarcoplasmic/endoplasmic reticulum Ca2+ transporting 2b): (disrupted) s843Tg + MO1-atp2a2b ZDB-PUB-190511-6
- ofd1 (OFD1 centriole and centriolar satellite protein): (disrupted) WT + MO1-ofd1 ZDB-PUB-110131-25
- plk4 (polo-like kinase 4 (Drosophila)): (disrupted) pt510Tg + MO2-plk4 + MO3-plk4 ZDB-PUB-170214-276
- chrd (chordin): (disrupted) WT + MO1-chrd ZDB-PUB-101011-54
- ttc9c (tetratricopeptide repeat domain 9C): (disrupted) WT + MO1-ttc9c ZDB-PUB-150411-2
- rp2 (RP2 activator of ARL3 GTPase): (process quality) WT + MO1-rp2 ZDB-PUB-100826-13; (process quality) b1229Tg + MO1-rp2 ZDB-PUB-150703-11
- plcb2 (phospholipase C, beta 2): (disrupted) AB/TL + MO1-plcb2 ZDB-PUB-200830-4; (disrupted) AB/TL + MO2-plcb2 ZDB-PUB-200830-4
- trib3 (tribbles pseudokinase 3): (disrupted) WT + MO1-trib3 ZDB-PUB-140123-11
- ttc36 (tetratricopeptide repeat domain 36): (disrupted) WT + MO1-ttc36 ZDB-PUB-150411-2
- aplnra (apelin receptor a): (process quality) twu34Tg + MO1-aplnra ZDB-PUB-190622-4
- mgaa (MAX dimerization protein MGA a): (process quality) mgaa<ihb801/ihb801> ZDB-PUB-181017-10
- gmnn (geminin DNA replication inhibitor): (disrupted) twu34Tg + MO2-gmnn ZDB-PUB-110519-30; (disrupted) twu34Tg + MO2-gmnn + MO4-tp53 ZDB-PUB-110519-30
- gon4lb (gon-4 like b): (decreased process quality) gon4lb<wa74/wa74> (RW) ZDB-PUB-241106-8
- nudcd2 (NudC domain containing 2): (disrupted) TU + MO1-nudcd2 ZDB-PUB-210905-2
- mespba (mesoderm posterior ba): (decreased efficacy) WT + MO1-mespba ZDB-PUB-160825-9
- kics2 (KICSTOR subunit 2): (decreased process quality) AB/EKW + MO2-kics2 ZDB-PUB-250119-2; (decreased process quality) AB/EKW + MO1-kics2 ZDB-PUB-250119-2
- gjc4b (gap junction protein gamma 4b): (disrupted) WT + MO1-gjc4b ZDB-PUB-091023-7
- dynlt5 (dynein light chain Tctex-type family member 5): (disrupted) s843Tg + MO1-dynlt5 ZDB-PUB-161203-11
- mespbb (mesoderm posterior bb): (decreased efficacy) WT + MO3-mespbb ZDB-PUB-160825-9
- rpe (ribulose-5-phosphate-3-epimerase): (disrupted) s843Tg + MO1-rpe ZDB-PUB-161203-11
- adcy2a (adenylate cyclase 2a): (disrupted) AB/TL + MO1-adcy2a ZDB-PUB-200830-4; (disrupted) AB/TL + MO2-adcy2a ZDB-PUB-200830-4
- tead3a (TEA domain family member 3 a): (disrupted) AB/TU + MO2-tead3a ZDB-PUB-190913-12; (disrupted) tead3a<sa14593/sa14593> ZDB-PUB-190913-12; (disrupted) AB/TU + MO3-tead3a ZDB-PUB-190913-12
- wtip (WT1 interacting protein): (decreased occurrence) AB + MO2-wtip ZDB-PUB-160804-11
- clxn (calaxin): (disrupted) clxn<ja201/ja201> ZDB-PUB-190627-16
- hdac5 (histone deacetylase 5): (decreased occurrence) WT + MO4-hdac5 ZDB-PUB-180418-5
- rargb (retinoic acid receptor, gamma b): (disrupted) pt510Tg + MO1-rargb ZDB-PUB-120928-22; (disrupted) WT + MO1-rargb ZDB-PUB-120928-22
- aplnrb (apelin receptor b): (process quality) twu34Tg + MO1-aplnrb ZDB-PUB-190622-4
- hdac4 (histone deacetylase 4): (decreased occurrence) WT + MO6-hdac4 ZDB-PUB-180418-5
- mbd3b (methyl-CpG binding domain protein 3b): (disrupted) AB/TU + MO3-mbd3b ZDB-PUB-190913-12
- septin6 (septin 6): (process quality) WT + MO1-septin6 ZDB-PUB-140402-8; (process quality) WT + MO2-septin6 ZDB-PUB-140402-8
- lpar3 (lysophosphatidic acid receptor 3): (disrupted) AB + MO2-lpar3 ZDB-PUB-121102-39
- bbs4 (Bardet-Biedl syndrome 4): (disrupted) WT + MO1-bbs4 ZDB-PUB-110131-25
- fgf4 (fibroblast growth factor 4): (disrupted) WT + MO2-fgf4 ZDB-PUB-090616-6; (disrupted) WT + MO3-fgf4 ZDB-PUB-090616-6
- dnmt3bb.2 (DNA methyltransferase 3 beta, tandem duplicate b.2): (disrupted) AB/TU + MO1-dnmt3bb.2 + MO3-dnmt3bb.2 ZDB-PUB-190913-12; (disrupted) dnmt3bb.2<mk23/mk23> ZDB-PUB-190913-12
- myo1d (myosin 1D): (decreased process quality) myo1d<nce16b/nce16b> ZDB-PUB-180518-3; (decreased process quality) myo1d<nce16c/nce16c> ZDB-PUB-180518-3
- spag6 (sperm associated antigen 6): (process quality) spag6<ci1013/ci1013> ZDB-PUB-210525-14
- ppargc1a (peroxisome proliferator-activated receptor gamma, coactivator 1 alpha): (decreased process quality) TU + MO1-ppargc1a ZDB-PUB-201120-93
- rab23 (RAB23, member RAS oncogene family): (process quality) WT + MO1-rab23 ZDB-PUB-140513-62; (process quality) WT + MO2-rab23 ZDB-PUB-140513-62
- noto (notochord homeobox): (decreased process quality) noto<n1/n1> (AB) ZDB-PUB-990607-10
- rock2b (rho-associated, coiled-coil containing protein kinase 2b): (decreased occurrence) WT + MO1-rock2b ZDB-PUB-181127-43; (occurrence) WT + MO1-rock2b ZDB-PUB-181127-43
- tspan4a (tetraspanin 4a): (decreased occurrence) tspan4a<tsu2cd/tsu2cd> ZDB-PUB-190803-9
- flna (filamin A, alpha (actin binding protein 280)): (process quality) f1Tg + CRISPR2-flna ZDB-PUB-200802-10
- rbp7a (retinol binding protein 7a, cellular): (disrupted) AB + MO1-rbp7a ZDB-PUB-150630-3
- rnf115a (ring finger protein 115a): (disrupted) twu34Tg + MO1-rnf115a ZDB-PUB-180531-6; (disrupted) twu34Tg/twu34Tg + CRISPR1-rnf115a ZDB-PUB-180531-6
- dnmbp (dynamin binding protein): (disrupted) WT + MO2-dnmbp ZDB-PUB-160222-3
- cirop (ciliated left-right organizer metallopeptidase): (process quality) cirop<imb10/imb10> (AB) ZDB-PUB-211216-8
- tead1a (TEA domain family member 1a): (disrupted) AB/TU + MO2-tead1a ZDB-PUB-190913-12; (disrupted) AB/TU + MO1-tead1a ZDB-PUB-190913-12
- cyp11a1.1 (cytochrome P450 family 11 subfamily A member 1, tandem duplicate 1): (disrupted) s843Tg + MO3-cyp11a1.1 ZDB-PUB-190511-6
- mespaa (mesoderm posterior aa): (decreased efficacy) mespaa<hsc11/hsc11> ZDB-PUB-160825-9
- cldn5a (claudin 5a): (disrupted) TU + MO3-cldn5a ZDB-PUB-170805-14; (disrupted) TU + MO2-cldn5a ZDB-PUB-170805-14; (disrupted) TU + CRISPR1-cldn5a ZDB-PUB-170805-14; 1 more
- ift38 (intraflagellar transport 38): (disrupted) cluap1<au5/au5> ZDB-PUB-140628-4
- znf143b (zinc finger protein 143b): (disrupted) AB + MO1-znf143b + MO2-znf143b ZDB-PUB-120125-42

Further genes annotated to more specific terms (292):
akap12b, coa6, camk2g1, ccdc32, mef2ca, adcy6a, ppp2r3a, hmgcrb, grk3, smyd1b, mcamb, myh9a, apc, rac1b, cxcl12b, sfpq, lamc1, ndrg4, tbx5b, dnaaf11, cox5aa, mef2cb, megf8, cdc14b, pak1,
syne1b, tspy, llgl1, abcc4, rad21a, septin15, fgfr2, cdx1b, gpr161b, med12, dre-mir-143-1, mto1, wdr62, arl6, foxj1b, synpo2lb, anks6, dre-mir-103, dnaaf6, ltbp3, gpr22a, trip11, thsd7aa, lrrc10, adap2,
foxn4, cdh5, odad2, axin1, rac1a, slc2a12, rangrf, arhgef7b, apex1, ptpn21, gata5, ppm1kb, nkd2a, ptgs1, rbm24a, npl, dre-mir-138, cacna1db, acvr1l, nup37, hif1al, odad3, tnni1b, ccdc39, hey2,
kdm6al, rbm24b, orc4, fabp3, bmpr2b, arl6ip1, poc1b, wnt3a, scn12aa, gnptab, surf1, dnhd1, grk5, meis1b, prkcsh, nucleolin, cdc14aa, gsk3ba, abraa, ccdc28b, mir128-1, cul3a, snai1b, popdc2, smarca4a,
ddx39ab, acd, traf7, esco2, dre-mir-21-2, kat2a, pou6f1, nme5, dhrs9, cacnb2a, ezh2, opa1, glrx2, pparg, atp6v1f, cep162, atp6v0d1, atg7, atp6ap1b, pkd1l1, tollip, pard6a, cemip2, gdpd5b, nkx2.7,
tafazzin, kat2b, alcama, hspb12, pdcd4b, apobec2a, tie1, camk2a, tdp2b, hand2, dub, flt4, dnaaf3, cep164, nkx2-5, nde1, cul4a, igf2b, cep104, unm_hu304, ambra1b, klf8, tmem88a, tbx2b, cdon,
daw1, cox5ab, invs, raf1a, s1pr1, pdgfra, ift56, glis2b, fermt2, atp2a2a, anks3, lft1, has2, celf1, tbx5a, dnai4, brk1, dpf3, fxr1, hs3st3l, nckap1, rttn, npas4l, prom2, mmd,
smarcd3b, hace1, nphp4, setd7, stk36, tbx1, masp1, tbx20, rnf2, chd7, cnpy1, rnf207b, pih1d2, pnpo, piezo2a, ninj1, ntn1a, skia, mib1, cald1b, becn1, nphp3, orc1, tbck, vegfaa,
tbx3a, smad5, ndufb11, hs3st1l2, cxcr4a, sap30l, fn1a, adcy6b, pdlim7, bmpr1aa, fzd2, nme3, eif3hb, slc8a4a, nup43, wnt11, adsl, fzd7a, dnaaf2, wasf2, fbln8, dmrt2a, sdc2, slc25a25b, lmo7b,
ccdc40, dnaaf4, cfap53, ahi1, cobl, hdac1, prickle1a, atg5, cxxc5a, snx10a, atoh8, gdpd5a, rer1, clic5b, tmem65, gtpbp3, dand5, cdh1, foxh1, erp44, ocrl, nek8, ptpn11a, smad4a, aldh1l1,
pkp2, camk2b2, smad1, nkd1, bmpr2a, scn5lab, unc45b, atr, unm_hu202, tmsb4x, zfpm1, dhfr, crip2, grem2b, sox9b, atp1a1a.2, stra6, stx4, oma1, colec10, smyd3, med14, kctd10, bbs1, tbx2a,
isl2b, klhl31, orc6, tnnt2a, igf2a, nup133, bcl9, nkd3, flncb, mpc1, bbs5, gata4, wnt8a, ptger4a, ambra1a, reep5, rhoua
